Transcription factor: FOXF2 (forkhead box F2)
Species: Homo sapiens
Database: ChEA3 tissue library, lymphatic
Content: genes co-expressed with the factor in samples of this tissue

Co-expressed genes (300):
CDSN, NUS1P1, RP4-778K6.1, RP11-39C10.1, RP11-438L7.3, HNRNPA3P4, RP11-488C13.1, WIZP1, MTND5P24, SYS1-DBNDD2, XXBAC-BPG541D20.6, MXRA5Y, RPL7P32, AC005488.11, RAB1C, RP11-177C12.1, KRT8P48, XXBAC-BCX360G3.2, XXBAC-BPG554J19.2, G6PC2, TAGLN2P1, RP11-104G3.7, ERVFRD-3, PGPEP1L, PLEKHA3P1,
TCEA1P4, AC007229.3, ATP8A2P2, MCEMP1, HOXD4, CCDC74BP1, RP11-290L1.4, NPM1P33, RPL5P4, VN1R2, LIPN, RSPH4A, ANKRD34A, AGBL3, HRH4, CH17-64J14.4, AC006014.8, DIXDC1, URAHP, SMIM1, GAS2, PLPPR3, RLIMP2, KREMEN1, LLNLF-173C4.1,
NIFKP4, SYN3, AC069368.3, MTCO1P2, TPMTP1, TP53I3, GALNT17, PGR, CYP4F22, MSS51, DORIP1, TESMIN, KLHL2P1, SLC49A4, MRPL37P1, SIX3, CTD-2207L17.1, ASPDH, RP11-326A19.5, SAC3D1, DSTYK, DNAJC5, PIGHP1, RP11-514O12.4, PPP1R14D,
XXYLT1, GPR141, RPL23AP7, INSYN2A, SLC16A12, MIEF2, IFITM10, RASGRP4, STK40, IGLV1-36, RAB3D, ADGRE4P, SEMA5B, ACOT1, TMEM213, ZNF716, LMTK2, DOK7, BRD7P4, IQSEC2, ABC13-47656900H15.1, LLNLF-173C4.2, RAB6B, GPR157, PRELID3A,
CTD-2006C1.13, C1orf52, STAG3L1, REM2, OR5AK4P, TMEM169, TMEM170B, SLC36A4, SORT1, COL9A1, MPP4, RP11-212P7.1, ZNF658B, C1orf167, EID2, TMEM11, KIF3A, TMED7-TICAM2, IMPDH1, EPM2A, EFL1P1, RASL11A, BTBD19, ZNF197, ASB18,
IL6R, MACIR, RASIP1, ELP4, DNAJC25, AURKC, NPAS3, ST20, AGO4, TMEM64, RP11-175P13.3, ERN2, RP11-124L9.6, RP11-453N18.1, RP11-93O17.2, FOXK1, MAPK14, HSD17B1, TYW1B, EGFLAM, POMT2, CTAGE15, COL4A6, C1DP1, CRIPTOP6,
PRSS27, CCDC198, CFAP157, KXD1, GDPD1, SLC36A1, CCNJ, LPGAT1, PICK1, NFAM1, SPAST, MAFG, ESYT3, TREM1, RP11-124D2.7, RP11-497H16.7, RAB31, KDELR3, IL10RB, TECPR2, ZBTB7A, TMEM126A, C20orf96, PRTN3, RP11-295K3.1,
DIABLO, UST, PSTK, TM2D2, FBXW11, RPS7P11, IMPG2, ULK2, NAMPTP1, MBTPS2, EMC3-AS1, ADGRE1, TRIM25, PDXP, CTAGE8, JOSD2, TTC39A, LCN15, GAS7, TMEM267, H3P6, SPECC1L-ADORA2A, GS1-124K5.12, AP5B1, SETP5,
HPS6, RP1-76C18.1, IRS2, SAMD14, WDR37, CAMK1D, FSD2, BBS10, TANGO2, SPOCD1, DNM3, TMEM107, AREL1, BBS1, MRPL45, DOCK8-AS1, ZNF771, MTF1, ACP2, RP11-648O15.1, SLC35E1, ZNF563, FOXO4, RP11-515E23.1, SWI5,
DNAH7, SAP30L, H2AC7, GSDMC, NT5C2, RIT1, GPHN, TBX6, FLOT2, ERLIN1, GPR153, WNT11, EXD1, BCL2L13, SMYD4, PPOX, RRAGB, SPPL2A, COQ7, TSEN34, PCGF6, CERK, UCK2, GSTCD, PMS2P7,
CCDC27, ASB1, AC007040.11, SNX7, CIMAP1B, PMS2P1, NIF3L1, CAMKK1, APBA1, GLT1D1, ANKRD33B, IGF1R, URGCP, MSMP, EEF1A1P5, UPB1, MKS1, ZNF699, PTAFR, RP11-680G24.4, RABGGTB, SOS2, NICN1, CTD-2554C21.1, DUSP14,
BTBD7, OR7D2, FBN2, FFAR2, ZNF876P, MAVS, TMC7, LRFN3, PALB2, GAS2L1, ZBTB39, TMC5, ACOT7, TRIM68, GNL1, MFAP1, SAMD11, UBE4B, SFXN4, ZGPAT, ZNF696, ZSCAN22, QPCT, HTN1, KIF16B
